Organism: Homo sapiens
Source: Probes & Drugs

Targets (4):
- ACHE (acetylcholinesterase (Yt blood group)): biochemical pActivity 4.92
- BCHE (butyrylcholinesterase): biochemical pActivity 5.05
- MAOA (monoamine oxidase A): biochemical pActivity 5.2
- MAOB (monoamine oxidase B): biochemical pActivity 5.07

Compound: TM-10
